# PMC10970480__F2

Organism: Homo sapiens
Source: Harmonizome dataset PFOCR Pathway Figure Associations 2024
Set type: pathway
Association: protein-pathway associations extracted from figures in published literature
Measurement: association by literature curation

Lipid metabolism-related proteins and pathways involving mitochondria-associated membranes (Pathway Figure Optical Character Recognition, )

Genes (8):
- CYB5R3 (cytochrome b5 reductase 3)
- CYP11A1 (cytochrome P450 family 11 subfamily A member 1)
- DGAT2 (diacylglycerol O-acyltransferase 2)
- PSD (pleckstrin and Sec7 domain containing)
- SCD (stearoyl-CoA desaturase)
- TG (thyroglobulin)
- TSPO (translocator protein)
- VDAC2 (voltage dependent anion channel 2)

Study: PMC10970480
Link: https://pfocr.wikipathways.org/figures/PMC10970480__F2.html
